TG(20:2n6/20:1(11Z)/22:2(13Z,16Z))
Homo sapiens, Harmonizome dataset HMDB Metabolites of Enzymes

Link: http://www.hmdb.ca/metabolites/HMDB53410
Set type: metabolite
Association: protein-metabolite associations by manual literature curation
Measurement: association by literature curation

Genes (34):
APOA1, APOA4, APOA5, APOB, APOC3, APOE, CD36, CEL, CES1, CETP, CPT1A, CPT1B, CPT2, DGAT1, DGAT2, LIPA, LIPC, LIPE, LIPF, LIPG, LPL, MGLL, MOGAT1, MOGAT2, MOGAT3,
MTTP, P4HB, PLB1, PNLIP, PNLIPRP1, PNLIPRP2, PNPLA3, PNPLA4, SLC27A1
